Organism: Saccharomyces cerevisiae S288C
Source: Gene Ontology annotations
Aspect: biological process
Further genes annotated only to more specific terms: 530
Evidence codes: IDA direct assay; IEA electronic annotation

Genes annotated directly (3):
- POL3 (DNA-directed DNA polymerase delta POL3): involved in, IDA PMID:26145172
- POL31 (DNA-directed DNA polymerase delta subunit POL31): involved in, IDA PMID:26145172
- POL32 (DNA polymerase delta subunit POL32): involved in, IDA PMID:26145172

Genes annotated directly: involved in, IEA (12):
- DMC1 (recombinase DMC1)
- MEC3 (Mec3p)
- MSH1 (mismatch repair ATPase MSH1)
- MSH3 (mismatch repair protein MSH3)
- MSH4 (MutS family protein MSH4)
- MSH5 (MutS family protein MSH5)
- POL4 (DNA-directed DNA polymerase IV)
- RAD51 (recombinase RAD51)
- RFA2 (Rfa2p)
- SLX4 (Slx4p)
- SPO11 (DNA topoisomerase (ATP-hydrolyzing))
- TOP2 (DNA topoisomerase 2)

Complexes and other annotated entities (1):
- DNA polymerase delta complex: involved in, IDA PMID:26145172

GO term: DNA metabolic process
Any cellular metabolic process involving deoxyribonucleic acid. This is one of the two main types of nucleic acid, consisting of a long, unbranched macromolecule formed from one, or more commonly, two, strands of linked deoxyribonucleotides.
Identifier: GO:0006259
Synonyms: cellular DNA metabolism; DNA metabolism
Parent terms: is a nucleic acid metabolic process
Child terms with annotated genes: telomere maintenance (86); DNA double-strand break processing (11); removal of nonhomologous ends (6); DNA replication (151); DNA topological change (12); DNA replication initiation (37); DNA replication termination (4); DNA repair (327); base-excision repair, AP site formation (5); base-excision repair, gap-filling (2); nucleotide-excision repair, DNA gap filling (3); DNA damage tolerance (36); DNA catabolic process (5); DNA recombination (243); DNA integration (47); DNA strand elongation (29); heteroduplex formation (8); mitochondrial DNA metabolic process (16); DNA replication, Okazaki fragment processing (4); meiotic DNA double-strand break formation (19); DNA strand invasion (6); DNA protection (2); maintenance of DNA repeat elements (27); DNA-templated DNA replication maintenance of fidelity (29); resolution of DNA recombination intermediates (2); DNA biosynthetic process (97); G-quadruplex DNA formation (3)
